Organism: Homo sapiens
Source: GenCC gene-disease validity submissions

Genes (1):
- POMP (proteasome maturation protein): moderate (autosomal dominant, Ambry Genetics); strong (autosomal dominant, Labcorp Genetics (formerly Invitae)) PMID:26524591 PMID:26615982; strong (autosomal dominant, PanelApp Australia) PMID:20226437 PMID:27503413

Disease: proteasome-associated autoinflammatory syndrome 2
Identifier: MONDO:0054700
